GO term: nuclear polyadenylation-dependent snoRNA catabolic process
Species: Bos taurus
Database: Gene Ontology annotations
Description: The chemical reactions and pathways occurring in the nucleus and resulting in the breakdown of a small nucleolar RNA (snoRNA) molecule, initiated by the enzymatic addition of a sequence of adenylyl residues (polyadenylation) at the 3' end the target snoRNA.
Identifier: GO:0071036
Parent terms: is a sno(s)RNA catabolic process; is a nuclear RNA surveillance
Aspect: biological process
Evidence codes: IBA biological aspect of ancestor

Genes annotated directly (1):
- ZCCHC7 (zinc finger CCHC-type containing 7): involved in, IBA
